Organism: Mus musculus (genes given as human orthologs)
Source: Harmonizome dataset MPO Gene-Phenotype Associations
Set type: phenotype
Association: gene-phenotype associations from phenotyping studies of knockout mice
Measurement: association by various assays depending on phenotype

Genes (109):
- NOD2 (nucleotide binding oligomerization domain containing 2)
- ADH5 (alcohol dehydrogenase 5 (class III), chi polypeptide)
- NPY2R (neuropeptide Y receptor Y2)
- GRM7 (glutamate metabotropic receptor 7)
- ALS2 (alsin Rho guanine nucleotide exchange factor ALS2)
- PTGS1 (prostaglandin-endoperoxide synthase 1)
- ACHE (acetylcholinesterase (Yt blood group))
- UIMC1 (ubiquitin interaction motif containing 1)
- IL12B (interleukin 12B)
- ABCB6 (ATP binding cassette subfamily B member 6 (LAN blood group))
- MST1R (macrophage stimulating 1 receptor)
- PNPLA6 (patatin like domain 6, lysophospholipase)
- SLC4A1 (solute carrier family 4 member 1 (Diego blood group))
- IFNG (interferon gamma)
- PARG (poly(ADP-ribose) glycohydrolase)
- SRXN1 (sulfiredoxin 1)
- MUC2 (mucin 2, oligomeric mucus/gel-forming)
- ZNF148 (zinc finger protein 148)
- AHR (aryl hydrocarbon receptor)
- ATF6 (activating transcription factor 6)
- SLC5A7 (solute carrier family 5 member 7)
- ABCC1 (ATP binding cassette subfamily C member 1 (ABCC1 blood group))
- CPA3 (carboxypeptidase A3)
- TP53 (tumor protein p53)
- SOCS1 (suppressor of cytokine signaling 1)
- IL23A (interleukin 23 subunit alpha)
- KCNK2 (potassium two pore domain channel subfamily K member 2)
- LTB (lymphotoxin beta)
- CYP2E1 (cytochrome P450 family 2 subfamily E member 1)
- GSTA3 (glutathione S-transferase alpha 3)
- CLEC4M (C-type lectin domain family 4 member M)
- FADS1 (fatty acid desaturase 1)
- TP53INP1 (tumor protein p53 inducible nuclear protein 1)
- APOD (apolipoprotein D)
- TIGAR (TP53 induced glycolysis regulatory phosphatase)
- MIR451A (microRNA 451a)
- HTT (huntingtin)
- IGHG1 (immunoglobulin heavy constant gamma 1 (G1m marker))
- BRCA1 (BRCA1 DNA repair associated)
- RHBDD3 (rhomboid domain containing 3)
- CACNA1A (calcium voltage-gated channel subunit alpha1 A)
- IL12A (interleukin 12A)
- CRLF2 (cytokine receptor like factor 2)
- TSLP (thymic stromal lymphopoietin)
- IL27RA (interleukin 27 receptor subunit alpha)
- PTGS2 (prostaglandin-endoperoxide synthase 2)
- GNAI2 (G protein subunit alpha i2)
- FAH (fumarylacetoacetate hydrolase)
- PGLYRP3 (peptidoglycan recognition protein 3)
- GCLM (glutamate-cysteine ligase modifier subunit)
- MECOM (MDS1 and EVI1 complex locus)
- PGLYRP4 (peptidoglycan recognition protein 4)
- PGLYRP2 (peptidoglycan recognition protein 2)
- VASN (vasorin)
- KLK8 (kallikrein related peptidase 8)
- MAP3K8 (mitogen-activated protein kinase kinase kinase 8)
- SKIL (SKI like proto-oncogene)
- PLCL1 (phospholipase C like 1 (inactive))
- RYR1 (ryanodine receptor 1)
- IVNS1ABP (influenza virus NS1A binding protein)
- BCHE (butyrylcholinesterase)
- PCSK1 (proprotein convertase subtilisin/kexin type 1)
- ERCC1 (ERCC excision repair 1, endonuclease non-catalytic subunit)
- TPMT (thiopurine S-methyltransferase)
- SOD1 (superoxide dismutase 1)
- CDKN1A (cyclin dependent kinase inhibitor 1A)
- NPAS4 (neuronal PAS domain protein 4)
- SDC4 (syndecan 4)
- BLMH (bleomycin hydrolase)
- HTR2C (5-hydroxytryptamine receptor 2C)
- FPR2 (formyl peptide receptor 2)
- JAM2 (junctional adhesion molecule 2)
- FYN (FYN proto-oncogene, Src family tyrosine kinase)
- YIPF6 (Yip1 domain family member 6)
- IP6K2 (inositol hexakisphosphate kinase 2)
- NFE2L2 (NFE2 like bZIP transcription factor 2)
- CNR1 (cannabinoid receptor 1)
- UTRN (utrophin)
- RAD54B (RAD54 homolog B)
- MUS81 (MUS81 structure-specific endonuclease subunit)
- VDR (vitamin D receptor)
- RGS4 (regulator of G protein signaling 4)
- IL6ST (interleukin 6 cytokine family signal transducer)
- IRF1 (interferon regulatory factor 1)
- HTR7 (5-hydroxytryptamine receptor 7)
- ANXA1 (annexin A1)
- PPARG (peroxisome proliferator activated receptor gamma)
- FAIM (Fas apoptotic inhibitory molecule)
- KIT (KIT proto-oncogene, receptor tyrosine kinase)
- NRG1 (neuregulin 1)
- MMP9 (matrix metallopeptidase 9)
- FFAR2 (free fatty acid receptor 2)
- MIR144 (microRNA 144)
- GLP2R (glucagon like peptide 2 receptor)
- ING4 (inhibitor of growth family member 4)
- LAT2 (linker for activation of T cells family member 2)
- B3GNT6 (UDP-GlcNAc:betaGal beta-1,3-N-acetylglucosaminyltransferase 6)
- DOCK2 (dedicator of cytokinesis 2)
- NLRP6 (NLR family pyrin domain containing 6)
- DUSP1 (dual specificity phosphatase 1)
- HGFAC (HGF activator)
- FOXO3 (forkhead box O3)
- DCLRE1A (DNA cross-link repair 1A)
- HP (haptoglobin)
- MMP7 (matrix metallopeptidase 7)
- MBTPS1 (membrane bound transcription factor peptidase, site 1)
- PGLYRP1 (peptidoglycan recognition protein 1)
- SIRT2 (sirtuin 2)
- RAD54L (RAD54 like)

Gene set: increased sensitivity to xenobiotic induced morbidity/mortality
decrease in the amount of a foreign compound required to cause death or diseased state (Mammalian Phenotype Ontology, MP_0009766)
Link: http://www.informatics.jax.org/searches/Phat.cgi?id=MP:0009766
